# StemCell_Kocer08_26genes

Organism: Homo sapiens
Source: GeneSigDB
Tissue: Stem Cell
Study organism: Human
Platform: affy_U133A
Source paper: PMID 18667080, TableS51

Table S5. Expression of TCF3 targets in à6+/MHCI- and à6+/MHCI+cells. The table shows the difference in the expression in à6+/MHCI+ cells vs. à6+/MHCI- cells. \-\"sign indicates that the gene is upregulated in à6+/MHCI- cells. The numbers that show the difference in the level of gene expression are in log2 scale."

Genes (23):
DUSP3, MT1F, CCND2, CDO1, MT1G, TCF3, CLCA2, GGH, TCF7L1, SPRR1B, CATSPERZ, ABCC3, IGFBP5, CSPG4, TTK, AXL, ADORA2B, RORA, WASL, DBN1, CDKN1C, SPON1, EFEMP2
